# negative regulation of anoikis

Organism: Homo sapiens
Source: Harmonizome dataset GO Biological Process Annotations 2015
Set type: biological process

Any process that stops, prevents or reduces the frequency, rate or extent of anoikis. (Gene Ontology, GO_2000811)

Genes (15):
- PIK3CA (phosphatidylinositol-4,5-bisphosphate 3-kinase catalytic subunit alpha)
- PTRH2 (peptidyl-tRNA hydrolase 2)
- NTRK2 (neurotrophic receptor tyrosine kinase 2)
- PTK2 (protein tyrosine kinase 2)
- TLE1 (TLE family member 1, transcriptional corepressor)
- NOTCH1 (notch receptor 1)
- CEACAM5 (CEA cell adhesion molecule 5)
- CAV1 (caveolin 1)
- PDK4 (pyruvate dehydrogenase kinase 4)
- MCL1 (MCL1 apoptosis regulator, BCL2 family member)
- ITGB1 (integrin subunit beta 1)
- ITGA5 (integrin subunit alpha 5)
- SRC (SRC proto-oncogene, non-receptor tyrosine kinase)
- BCL2 (BCL2 apoptosis regulator)
- SNAI2 (snail family transcriptional repressor 2)

Link: http://amigo.geneontology.org/amigo/term/GO:2000811
